Gene list: placenta (part 1 of 2)
Species: Homo sapiens
Database: Harmonizome dataset TISSUES Curated Tissue Protein Expression Evidence Scores
Description: The vascular organ in mammals except monotremes and marsupials that unites the fetus to the maternal uterus and mediates its metabolic exchanges through a more or less intimate association of uterine mucosal with chorionic and usually allantoic tissues; also: an analogous organ in another animal. (BRENDA Tissue and Enzyme Source Ontology, BTO_0001078)
Set type: tissue
Association: protein-tissue associations by integrating evidence from manual literature curation
Measurement: association by literature curation

Genes (3360):
ACKR3, PHC2, TES, USP30, LOXL1, GP1BA, PTRH2, CNPY3, H4C4, ANAPC1, WNT2, NCF1, CYB5B, CNKSR1, SPON2, NUDT4, CYP1A1, SH3BP5, IRF6, IMP3, SEC16B, MGAT2, NDUFB10, KMT5B, TECPR1,
RASSF7, SUSD6, DHX32, GIMAP4, AKAP17A, HK2, PSME3, KCNQ5, MAGED2, UBA1, INIP, EHBP1, PIR, TPST2, EGFR, PSG2, DNAJB14, SRSF2, HACL1, PLRG1, RAB29, WTAP, SLC30A2, TRIM11, SLC27A2,
GRIK3, EHD2, RNF138, SLC16A10, GRHL2, MGMT, CMTM3, HSPA8, UBE2B, THRB, HRH1, LAD1, ADA, TMEM182, WFDC1, TNFSF13B, STON1-GTF2A1L, H4C12, FBXL3, KRTAP1-5, NOC2L, PFKFB4, CSHL1, SARNP, GPX3,
ZNF76, EPC2, ABHD13, CEBPG, EDN1, DTNBP1, NHLRC3, ZDHHC16, ARL6IP1, DPH5, TEX261, BBS1, CRISP3, NUDT21, GFM1, ZNF117, PRPF39, PRG1, ARF6, TBC1D3B, CBX3, TMCO1, SLC30A5, RRM1, DNAJC11,
SRSF8, MRPL42, MED4, RPS9, LRP8, PLTP, TBCA, TMED7, ASCC1, AOAH, DDX54, APOBR, HOOK1, RNF111, DYNLRB1, ST6GALNAC3, PPARG, MKNK1, MYO9B, SENP7, SLC13A3, ACSL3, SHB, MAN1A2, RPL22,
SRPX2, CRAT, NKIRAS1, EIF4E2, RECQL4, ADNP2, VPS26A, NUP58, CCAR1, AHR, MFSD2A, PAICS, S100A11, SERAC1, CEP85, BRAT1, SLC29A2, SINHCAF, PLEKHH2, LIMS2, INO80E, SYNCRIP, ATP6V0A1, SERPINE1, MT1X,
FAABTP, RUSF1, FN1, INTS6, COX4I1, POLDIP3, LAMTOR2, PLIN2, CTTNBP2, CTTN, NPY4R, MAGOH, RAB13, CLPP, FKBP1A, KLF5, DCLRE1B, SCFD1, HYCC1, SNX13, BCAT2, SAMD4A, MC5R, CCZ1, UBE2J2,
UBXN1, HNRNPC, PPP1CC, IFI30, RPS15A, NIPSNAP3A, RABGAP1, POMP, TSPO, SPRY4, S100P, RCN2, SIGLEC6, VCAN, GPAA1, POMGNT2, FMOD, EFHD1, RAD51, LRIG1, PAF1, FZD5, L3MBTL2, KDF1, FPGS,
SLC25A32, C6orf89, RBM8A, PRMT7, WIPI2, HYPK, HOXB4, MAGED1, CDK5RAP3, NTRK1, INTS5, UBE2E3, CAMKK2, SLC39A3, ZNF26, MMP26, AHNAK, TRIM40, MAF, SMOX, CREBZF, FCGR3A, SLC5A3, FAM162A, TRIM2,
FYN, EDN3, GPS1, PTBP1, SERF2, OPHN1, TRMU, FXYD5, FLYWCH1, SNX18, DAB2, WDR41, PLS3, PPM1G, POLL, CBR1, PDLIM5, ZNF56P, LIPG, USP21, NLRP4, EDARADD, EIF4E, PGD, H2AX,
USP36, CLEC1A, TIMM21, CCZ1B, FAM20A, CCDC136, UEVLD, GOLPH3, KCTD14, NFKBIZ, FLI1, MVD, OVOL1, LRRC1, EIF5A, DHX30, RPS19, SLC1A4, TAF9, SSU72, SLC44A2, GORASP1, TACC2, CLK3, ZNF134,
AP5S1, FGD6, DNAJC13, B3GNT3, DIMT1, ALDH3B2, SLC9A1, SPAG7, NANS, DCP1A, PSD4, ZCCHC7, SUSD1, TLL1, LDHA, SHCBP1, TLE2, MRPL38, ITPRID2, APOM, TPD52L2, MIA, PI4KAP2, TRAPPC4, CLP1,
KCNJ11, GNMT, UBR5, OXLD1, MAN2B1, PTRH1, ATIC, TFIP11, CCDC91, PRKD1, CCN3, ADAMTS18, TRMT61B, AFF1, TXNDC11, EPS8, NUDT5, HMGA1, SRSF10, TMEM87A, AKTIP, ARHGEF39, AGTR1, VPS54, UXS1,
FAR2, TRIM25, VWA2, GNA12, PDXDC1, SLC41A2, HDLBP, NPM1, OTUB1, CYREN, ATP6V1D, CDCP1, FRMD6, ECHDC3, KANK4, RPL8, MUC15, COX7A2L, GMPPB, MAL, IL22RA2, MORF4, CTSA, TCEAL1, TPBG,
MRPS28, ZCCHC17, DMAP1, SETD2, PIGH, P2RY13, ACOX1, ORMDL3, DST, CBR3, GIGYF1, PCK2, PRPF40A, RBM22, TMEM138, STEAP3, GFUS, H1-1, MRPS7, SEC23B, PSPC1, FCGR3B, TRIM6-TRIM34, RPL14, DNAH1,
TACSTD2, PFKP, SPPL2A, STXBP6, FBN2, PRELID3B, OTOGL, NOSTRIN, ELSPBP1, FUCA2, SCN1B, EIF3K, MAP2, NAPRT, RNF181, ENG, ZNF713, EOGT, NGDN, FMR1, FPR3, AGTR2, MBTPS1, FNTA, MAPK14,
TRPV6, OLR1, TRUB2, NEK2, CCNB1, CNN2, ATP5F1B, SCO1, CDC37, ZNF235, TLR8, NOTCH4, RPS7, GPHRB, STT3B, PIP4K2A, GOLGA7, GNLY, NF1, TSKU, ZNF549, ZNF184, ENTPD1, UNC45A, SCNN1G,
ILF3, RPS3, PNRC2, MPHOSPH8, AASDH, RGS2, METAP1, HS2ST1, BBS2, AOC3, LGALS14, VTA1, LYPLA1, PRKRA, VAMP7, DYNLT3, KLF4, TANK, AK6, MSH6, ADRB1, METTL13, ISM2, IL37, ASMTL,
SNRNP200, MYL6, SOCS4, NOP16, CYP4B1, PRDM16, CCNB1IP1, EBP, BUB1B, HERC2, ZNF559, FOLR2, HTRA1, LIMA1, IMPA1, LDLR, EPN3, RANBP6, RPS11, NUDT8, CUX1, YEATS2, CHTF18, ITM2A, NCOA4,
CGB8, MYC, ITGB6, ERLEC1, GTF3C3, ABR, CXCR2, CGB3, NHERF2, TOLLIP, ARSB, TRMT112, HRH4, CAT, PLAUR, EIF4EBP1, ARHGAP45, PRPH, CCAR2, SF3A2, PKIB, GGTLC2, NIFK, DUSP18, RMP64,
TRIML2, CHST2, GATB, NCKIPSD, UQCRH, E2F6, ARHGAP26, ZNF256, ZNF565, NCCRP1, OXGR1, TUT7, ACTL6A, SLC25A46, MKRN1, ZNF326, SIRT7, GH1, MEIS1, PTGDR2, MXRA5, ACER3, MPP1, TXNRD1, RPLP1,
UNC50, BCL2A1, PCLO, TRIAP1, HTRA4, GNGT1, SULT2B1, MDH1, ZNF530, UBASH3A, PARP9, MED10, NMI, PRKAA1, SLC16A4, ECHS1, MUC5B, EML2, EME1, POGK, GINS2, TIMM13, IL1R1, STON1, IL10RA,
XPOT, KISS1, GAL3ST4, CNNM4, LARP4, NOL11, ZNF420, MED13L, TPM4, WBP2, MS4A7, CUL5, LRPAP1, NECTIN3, ZNF449, ACTN4, CLDN14, SIRPB2, GJB1, CRTAP, POLR3B, BCL6B, ODF2L, RND3, WDFY2,
EPS8L1, EIF3G, SGPP1, MRPL27, USP10, ARID3A, CCDC184, UQCRC1, THTPA, SLC29A3, COPZ1, MMADHC, SLC7A1, ACOXL, TNFRSF12A, EDNRB, HEMK1, SLC12A9, SRSF7, TRPC6, HIF1A, SMN1, MSC, RBL2, SLC43A2,
AGO1, KIFC3, DOP1B, DMD, TLR3, LTN1, HTR2C, UCP2, DDX20, SYTL5, ST3GAL6, FOXB1, CPOX, CD300LG, AIMP2, DISP1, PRKD2, ANAPC15, NDUFA5, CENPN, SRP54, PPIH, COL18A1, CCSER2, GPRC5B,
RNF113A, PLPBP, FSTL3, KCNK5, EIF3D, CATSPERB, PPHLN1, TMEM14C, CALML4, CEP72, LYPD5, NLRX1, LVRN, STS, LYPD3, ZNF395, ENOPH1, DEPDC1, SELENOK, PCYOX1, RNF13, PYGL, TLCD1, ZNF254, HEBP2,
SSR1, MTCH2, STAT3, UFM1, PGC, H4C1, RNF31, ATP6V0E1, PCCA, SIGLEC15, PAPPA, TMEM41A, AP2M1, TXLNG, GATA2, HBA1, H4C14, SH2D3C, LEFTY2, ARAF, GOLGA4, SPRR1B, ZDHHC24, IPO13, COL5A2,
COQ9, DPP9, CTNNB1, BAG3, EHHADH, SVEP1, LAS1L, GSTK1, GALNT10, PNN, THEM6, GTF2H4, CMTM7, ST3GAL3, ACOT4, SMIM24, CYB561A3, PSMB3, ZNF668, TMEM106B, CAMTA2, DHX38, ATRAID, CLINT1, ZNF19,
DERL3, JTB, ADI1, LNX1, HK1, NHP2, MLST8, DRAM1, FBXO33, ZNF726P1, TMEM11, UBE2I, AHCYL1, AK2, RCL1, HACL2, GCSH, PHF10, VAMP1, CENPC, EDEM2, ANP32D, MCOLN3, MMP11, PLCXD1,
GBP4, PLEKHA7, ZNF415, SCNN1A, NAGA, SUDS3, RELL1, CTBP2, RPAIN, XXYLT1, NXT1, STK17A, IDH1, SPHK2, TIMP2, COPS6, COPS4, GAR1, NPR1, PRRC2A, ALKBH4, LIPA, ABRAXAS2, LAMC3, ZMYM4,
NRDC, FBLN5, APH1B, GLIS1, TMEM144, FARP2, BZW2, WDR70, UTP15, TCEAL4, LRRC8E, RPS27A, HNRNPR, JKAMP, MBIP, FUCA1, NDUFA10, MCL1, CSNK1D, GPCPD1, SPRYD4, PTGIR, EIF1AX, TRMT61A, CEP290,
ACBD4, NSUN4, P2RY2, PDGFRA, CMKLR1, DNAJC10, FARSB, SLC16A5, DIDO1, PABPC4, SNAP23, NPS, RTN4, MYBBP1A, MECR, TMEM230, RBM12, EMC1, ACP2, SLC35B2, TMEM115, GTSE1, APOL3, DCXR, RAN,
PPARD, NBEAL2, STK24, RPS18, MASTL, MMP7, ACAP2, ARPC5L, NNAT, CPM, TMA16, RAP2C, PAQR8, H4C15, FRS3, TRNT1, TNS4, CTDSP1, TMEM106A, FAM171B, TMLHE, DEFB4A, PLOD2, IPO9, TPM1,
TTC3, ETS2, TMEM40, SDCCAG8, CENPO, MMP14, FERMT2, ERCC3, GSKIP, ARF1, TRIM58, SNAP47, DLX4, GRAMD2B, CGB5, BSPRY, NIPA2, UBAC2, UNKL, ADAM9, FBL, MAVS, NARF, SMAD6, EPHX2,
ANAPC4, MYADML2, EXOC7, ELN, PI4K2B, EMC4, MRPL22, MAEL, CYP11A1, PAPPA2, GGT5, ZNF358, NGLY1, SYT8, CTPS2, RRP36, TSPYL2, DGCR2, SLC2A4RG, H2BC13, VPS33B, ZBTB1, PMPCB, OGFR, TMIGD2,
UBR1, XKRX, C1D, RNASE11, IFI6, TBCK, PRMT6, TM2D3, OSGEP, GRPEL2, PTPRD, IGFBP5, SIL1, ADGRE5, PPP2CA, FIBIN, EEF1E1, TGM2, EPG5, SCARF1, SELENOW, H4C5, USP46, NDUFB8, ARL4A,
ARFRP1, CDC42, PGAP3, KLHDC2, IKBKG, AFF4, SRSF6, COL4A1, MCM10, EIF2AK2, ASB1, DYSF, PSMD6, PPRC1, PKN1, AP4S1, DDB1, HMGN4, AURKC, ODAPH, NDOR1, HNRNPM, IER3, C11orf68, PDE4D,
PTN, ZNF444, GLS, JAG1, TNFRSF25, TDRD3, APRG1, CALCA, CALR, P4HA3, PRPF18, CPVL, ST6GAL1, HSD17B12, ZNF655, TDP1, POT1, GH2, ADCK1, KRT23, BLVRA, CHAMP1, SKP2, CTNS, TRIM56,
ATF4, ARMC1, EIF2S2, HPGD, NRSN2, TICAM2, CALM1, NCAPH, EDEM3, MRGPRF, PLPP3, TRIM34, MIGA1, RBM5, FGF22, ACSL4, HACD3, DDX21, VNN1, ESAM, DNAJA3, GMFG, GTF2IRD1, UBE2K, TMEM139,
STARD3, IARS2, MAPKAPK5, PPM1F, CPD, COG4, GULP1, FNDC3A, GTF2F2, GTF2A1L, HECTD4, CMTR2, CSF3R, CSF2RA, WNT16, PLEKHA5, SNRNP70, SULT1A3, PARD3, DIO2, CAB39L, L2HGDH, LCP1, GMPR, ECD,
PPP2R1A, EDC3, NCK2, CAVIN1, GOLGA2, DCTN2, LAMP1, LSM2, SEMA7A, TXN2, USB1, CUTA, ZNF585B, SLC39A8, FAM174B, KDSR, DNASE1, ZNF22, TRIM52, COL4A2, CIRBP, FKBP2, PFN1, MYCL, MYL12A,
DGKE, ZBTB18, BTK, NDRG1, CAPN6, MRRF, CSF1, CEP135, PPIL3, MIGA2, DUSP5, ZNF7, CPQ, CPNE2, OBI1, ZNF462, MIS18BP1, PTPRE, FARS2, SASH1, MFAP4, ARRDC4, DDB2, TMBIM4, H4C2,
CFL1, STRADB, CLMN, ACTR1B, NELFCD, ATOSB, FAH, RAPGEF1, KIF1B, CGA, CARHSP1, HTR1D, CDK16, TMEM88, GALNT18, RPS18P12, LAMC2, ARHGEF5, DNPEP, GPSM3, RPS4X, PTGER3, RNASE6, PTPRG, TCEA1,
COL5A3, ZNF385A, RPS17, CC2D1B, TGFB3, CHRAC1, TRAPPC6A, EBAG9, UQCC4, WWC1, PTGS2, GLYR1, SARAF, PHKG2, NRF1, HOXB3, INMT, MAGT1, POLM, RIC1, RPL6, SLC52A1, CAPG, HDDC2, GLB1,
NXF1, RPS28, HBG2, NID1, PLCB2, ATP1A2, TFG, MPC1, RNH1, IFT43, ARL1, ARB2A, GCK, SLC25A36, KANK2, PKN2, ABTB2, DDOST, ACVR1B, SAP30BP, JUP, PLSCR3, VPS8, WDR1, BRAF,
MFSD2B, SLC40A1, P2RX7, RBPMS, SHISA5, PLCL2, PRPF38A, HLA-G, PICALM, DDX28, CD274, ARL8A, KLHL5, G2E3, ARMH4, ELOB, R3HCC1L, FCRLB, TBC1D3, DSTYK, PLAC9, NAPA, UQCR10, ZNF430, DCPS,
CHURC1, SLC26A2, RPS26, VPS53, RNF214, BCKDHB, PRKDC, BAZ2A, TMEM177, CCNL2, CSTB, VPS39, GP1BB, SUMF2, FABP5, ZNF703, SEC22B, COL14A1, NYNRIN, CEACAM19, PEBP1, NUP133, EZR, CRACR2B, STX16,
TDP2, FMO5, KDELR2, DENND1A, OSMR, CDK11A, G3BP2, RNF135, P2RY6, FOXO1, APOL2, ADAM15, COL16A1, RUVBL1, HNRNPA0, LINC00596, PTAFR, ADRA1D, NEBL, FOXRED2, MEF2A, NSD3, RPS25, PJA2, SSB,
GAK, SLC39A9, RPL35A, NECAB3, GLUD1, EPS8L2, AKR1B1, NSUN2, MOSPD1, AADACL3, BAGE3, CDC5L, PPP6R2, ANTXR1, MTMR10, RBCK1, PLPP7, RSBN1, RAD54B, CTBS, GPR183, BCL7B, PITRM1, CHID1, ATAD3B,
PRELID1, TMC5, EIF4ENIF1, PPP1R16A, AGFG2, SH2D3A, GTF2IRD2, LYPLA2, WNT5A, RNF144B, ESRP1, KRT8, MAFF, KIFAP3, METTL5, DYNC1LI2, ZC3H14, TMEM109, MAOA, CCN2, MOS, SCARB2, MKRN2, SYNJ1, ZNF607,
ORMDL1, KYAT3, METTL2A, MESD, PHF1, FSTL1, NAA40, AMZ2, FOLR1, XCL2, FASTKD3, QARS, DACT1, CDK13, UBN1, KCNE5, USP39, UBXN2A, IGFBP6, TTC14, LMNB1, RGMB, DUSP9, TMEM100, CNPY4,
COBLL1, DUS3L, MKLN1, TSLIG2, CMA1, CYB5R2, MFF, NMUR2, INSIG1, INPP5F, SCOC, PSG1, TRERF1, NCOA7, CHPT1, POLR1C, CUX2, PTCD1, MRPS18B, HTR1B, ATG4C, PKP2, SLC31A2, SDC1, ADD2,
TMEM176B, EMC6, MMP15, ABHD17C, CA5A, TELO2, GALNT7, SSX1, COQ10B, ADAMTSL4, EPYC, ATP5F1C, RALBP1, TFPI2, RPS14, TECR, PRKG1, DENND5A, HGSNAT, SLC27A1, VPS18, HDAC6, EPN2, ARRDC3, CHMP5,
HSPBAP1, VASN, WASHC4, KRTAP26-1, CMAS, ABCB7, CIAPIN1, DACT2, RARB, ESRP2, NDUFA2, RPE, AKAP8L, UBE2J1, LSG1, PLEKHF1, BATF2, S1PR1, VWA1, KRT18, POU4F1, CYFIP1, PTPA, MED15, PLXNA2,
FIP1L1, TRIM51, RAB12, TCF21, ZNF544, PARN, SCIMP, CD300A, THSD4, STAC, SUCLG2, ZNF746, APLP2, MYLIP, C6orf120, EIF4G1, SNRPG, RHPN2, ODR4, ATP6V1G1, MMP9, SLC19A2, NDUFB9, CAPN1, SLC35E3,
MNX1, GOLGA5, TMEM14B, CD68, SDSL, H4C3, YBX3, SWAP70, ECI2, AHSP, ACOT7, ZNF292, FGF8, LILRB4, MAGEA11, COPG1, NEMF, DIP2A, SDR39U1, SWSAP1, EIF4EBP2, DYNC2H1, NACA, CDK5RAP1, ACVRL1,
SETD3, RASA1, DNAJB11, EXOSC10, SLC2A11, AKAP19, NOP9, CMKLR2, RIPK1, USP2, GALNT11, CAND1, CNOT4, CFL2, MRC1, CLC, PCDHB11, ZBTB6, NAGK, NCF2, SPINT3, ARFGAP3, SBNO1, PSAT1, DAAM1,
TNFRSF21, RIPOR1, NFX1, ING3, ERI2, RFK, STRBP, PDXP, ALPP, LAMP2, DBNDD2, ABHD14B, RELL2, ELP2, PRRG1, CCDC80, EFEMP2, STX5, DNAJC8, PTGER2, FBXO5, BTN3A2, ENOSF1, NOTCH2NLA, TMEM192,
ZNF629, FBXO31, PAMR1, SPOP, LUC7L2, CTCF, RPS21, SULT1A1, MRPL13, CFD, FAU, CREM, TRIM6, EPOR, UTP4, ZDHHC13, H4C16, SPON1, TMEM140, AJUBA, TNIK, IQGAP1, PDIA6, CLDN6, PIP4K2C,
RAB17, GAPDH, PDE5A, MIB1, MTUS1, MPHOSPH10, HPS1, RFC2, SH3BP4, KCNJ8, IGFBP1, HSPBP1, SLC68A1, SLC6A4, RPRD2, GRAMD1C, SNX5, MPDU1, RAD1, AMFR, UBA3, VPS11, PHACTR2, PSMA7, BMPER,
SLC20A2, ZXDC, LMBRD1, ZBTB41, ALG13, PLSCR1, TRAM2, PGGT1B, PERP, TYMS, RAB6A, CLN5, HS3ST5, MMP16, GDPD3, FGD5, PPP1CA, HERPUD1, FGGY, FLVCR2, ADAM10, ZNF48, MCTP2, CD69, CYB5R3,
HUWE1, GDF15, ZNF513, RRM2B, FRZB, LARP1, MAPK11, MED11, ZNF114, RBM23, NDUFA7, SLMAP, SLC7A8, ANXA8, PPP4R3A, STX11, MUC20, FZD6, IL36B, PRRC2C, OCM2, MARCHF7, BMP7, SART1, GUCA2B,
EFCAB14, VSIG4, CCP110, CKAP4, SRRM2, RHCG, MS4A4A, VWF, POGLUT3, GMPR2, GAN, TRMT10B, CDON, FAM220A, NSFL1C, UBC, NDUFC1, SYNM, ELP5, DPP8, RAB1B, GXYLT1, LGMN, SERPINB13, GM2A,
YWHAZ, TMEM178A, FCN3, ZNF205, OSCP1, SPARC, RPS20, CXCR1, PRR13, ACTN1, ITGB3, SMAD2, SON, MXD1, NDUFC2, NDE1, PNO1, MRPS17, TEAD2, FASTKD2, ACTG1, COMT, ENTPD6, PLEKHA8, COL7A1,
JAM2, TMEM69, COX4I2, SUMF1, CYRIA, CRYBA2, NET1, AFAP1L2, FYB1, AP3S1, ACOT2, TNFRSF8, MARCHF2, CSRP2, DLK1, SLC38A9, PPP1R15A, COL4A5, PODNL1, TRIML1, SENP8, PNPLA8, TAF6, NPAT, CDH1,
ST3GAL5, SEC31A, SPIN2B, GJA9, B3GALT1, GUCY2C, UBQLN2, COL6A3, ZNF84, SRPX, RFT1, BCO2, LCMT1, NSUN5P2, ALS2CL, L3MBTL3, ZNF839, CHTOP, MSLN, AMOTL2, ZNF823, KLHL25, SYDE1, BRMS1, SLC26A11,
H2AC11, GET4, CYBRD1, SENP1, PSMD1, VGLL1, THBS1, CPPED1, COPS7A, YIF1B, CORO6, ILK, EIF2S1, STK17B, ZNF35, TMEM258, CCDC47, CREB3L2, ELOVL6, RHOBTB1, LMAN1, LAMB4, ACD, SLC35A3, HBS1L
